ACHE (Homo sapiens): relations recorded in curated interaction databases

ACHE interacts with APP (DIP/BioGRID/HPRD) [PMID 9325095, 12427014]; ATF7 (IntAct) [PMID 20195357]; CANX (IntAct) [PMID 22805525]; COL4A1 (BioGRID/HPRD) [PMID 12524166]; COLQ (IntAct/HPRD) [PMID 12609505, 15526038]; DDX39A (BioGRID) [PMID 32393512]; EIF2D (HPRD) [PMID 7085778]; ENO1 (IntAct) [PMID 18194455]; GOLGA2 (IntAct) [PMID 22805525]; HAND1 (HPRD) [PMID 10837146]; LAMA1 (HPRD) [PMID 12524166]; LAMB1 (HPRD) [PMID 15474030]; PRIMA1 (HPRD) [PMID 11804574]; RACK1 (IntAct) [PMID 18194455].